ZNF584 human tf ARCHS4 coexpression
Homo sapiens, Enrichr library ARCHS4 TFs Coexp

Set type: genes whose expression correlates most with the named gene across public RNA-seq samples
Resource: http://amp.pharm.mssm.edu/archs4

Genes (299):
RNFT2, KIF6, RP11-107F6.4, RP4-654H19.2, RP11-347H15.5, TERB1, AC004129.9, NPFFR1, ACKR1, RPL7AP8, PPIAP3, RPS20P2, CTB-134H23.3, PDCD6IPP2, CREBRF, AC098828.3, C4orf36, RP11-366L18.1, MPLKIP, NUGGC, RPL26P3, FAM9B, CTD-2302E22.1, ELP3, RABL3,
CTC-425K20.1, RP11-463H24.1, ATP5F1CP1, MCUR1, PRPSAP2, COX6A1P3, AC111200.2, CTD-2186M15.1, RP11-667K14.8, KB-1980E6.2, RPL7AP2, GMEB1, SLC36A2, PFN1P11, RETREG1, RPS15AP40, RPL23P11, ZBTB8B, AC073465.3, RPL7P31, NEK5, LRRC49, RPL23AP6, CATIP, GAS2L1P2,
PANO1, ZNF738, RP11-316K19.3, ZNF850, RP11-317B17.3, RP1-228P16.1, EFCAB11, RPL34P23, RPL21P122, CABP4, RP11-472I20.5, GTF2IP7, RP11-537E18.1, LHFPL6, CARD14, PPIAP1, CTD-2550O8.7, RPL12P19, RP11-399D15.1, PKD1L2, AP4S1, HMGB1P39, C2orf80, LYRM4, TRIM73,
LRRC36, RPS20P25, RP11-175B9.3, RPL32P31, RPL23AP17, ZNF791, NKAP, ELOBP1, AC005480.1, RPL23AP8, RPL23AP20, HYPK, RP11-216N21.2, RPL6P7, RP11-10G12.1, PPIAL4F, RPS27AP2, RPL7AP73, RPL37P15, DISP2, HERC2P5, C2orf92, SERF1A, RP11-641C17.2, WASF4P,
RP11-126D17.1, RP11-147I11.1, ZNF396, RPS7P14, TMEM213, RP5-1106E3.1, PCDHB1, ZNF713, RP11-462L8.2, HMGB1P26, RP11-72H11.1, HERC2P8, ADGRD2, RPL7P45, ZNF716, RPS15AP12, RPL21P50, CTD-3148I10.9, RPL23AP96, AC073657.1, MTND1P15, RP11-57C19.6, TSLIG3C, RPLP2P1, ZNF70,
EEF1GP4, ANKRD62, SPIRE2, RP11-2I17.1, RPL17P2, TCTN2, RP11-624L12.1, TCF23, RPL23AP31, RPL7P39, RP11-552O4.2, ZNF891, RP11-586D19.1, RPL23AP97, OPA3, EIF4A1P11, RP3-342P20.2, CFAP97D1, RP11-438P9.2, ZNF283, RP11-468H14.1, CTC-281F24.3, RPL31P41, RPS7P13, RPS15AP18,
RPL6P21, ORC6, RP11-275I14.2, WDR73, RP11-344H11.5, AC093142.2, PIGX, RP11-566K19.12, AP1S3, RP11-423E7.1, AC091633.2, RPS18P13, RSPH3, RP11-90H3.2, CTD-2410N18.1, AC010287.1, RP11-493L12.6, CHAF1B, MTND5P14, AC006461.2, RP4-799P18.5, RPS12P26, RP11-83M16.1, RP1-6P5.2, RP11-483G21.3,
IZUMO2, RPS27P20, RNF6, RPS6KA5, RP11-339B9.1, PCDHGA6, RPL23AP71, CCNB3P1, TMEM222, ZNF90P3, RP11-58A11.2, TAMM41, SLC35E3, TLCD2, ZNF726, PBOV1, PROCR, RPL12P41, RP11-170N16.1, PPIAP14, RP11-1348G14.1, RP11-570L14.1, FRG2, ALG14, TMEM192,
CMB9-22P13.1, KB-1247B1.1, ZNF273, RPL31P28, IFITM9P, RP11-573G6.2, FAM221A, ABC7-42404400C24.1, AC093106.6, SIGLEC11, RP11-1042B17.1, ZNF829, RP11-309P22.1, CTD-2521M24.4, RP11-230C9.1, TMEM105, PPIAP9, CHST12, RPS2P6, FLT3LG, RP11-57G10.1, ZC3H8, RP11-307A17.2, KIR3DX1, CTC-232P5.4,
RPL34P1, RP11-545M17.3, MTND1P8, PGBD4, RPS11P6, KLHL26, RP5-1000K24.2, RP11-613M5.1, RPL21P13, RP11-466F5.9, ZNF382, CHIAP2, CRYBB2P1, CCDC57, CTD-2515H24.1, ZNF506, RP11-63P12.2, RP11-466F5.3, RPL21P106, RP11-157L10.1, PPIL6, HCAR1, RPL27AP, RP13-926M18.1, CEACAM22P,
RPL12P26, ZNF556, DUSP19, ZBTB8A, RP11-615I16.1, C12orf60, GRAMD4P3, CTD-2158P22.1, CASP16P, RPL7AP57, RPL23AP16, ATP1A4, RP11-496H15.2, RPL23AP83, CA5A, AC092570.3, RPL7P58, LRMDA, RSBN1, ZNF397, RPL10AP3, ZNF793, AL354828.2, FAHD1, YWHAQP5,
RP4-803A2.2, GEMIN6, ADRA1A, AC073065.3, AC005229.7, RPL12P32, IFT22, ZNF665, RPL21P41, SPACA6, RP4-738P11.4, AC013399.3, MTND1P9, LA16C-431H6.6, RP11-227H15.7, RP11-193H5.7, ZNF383, MTND1P22, ZNF554, PPP5D1P, RP11-791G16.2, SEPTIN7P8, RPS11P5, ASB18
